Organism: Homo sapiens
Source: GenCC gene-disease validity submissions

Genes (2):
- HR (HR lysine demethylase and nuclear receptor corepressor): strong (autosomal dominant, Labcorp Genetics (formerly Invitae)) PMID:12459250 PMID:19122663
- HRURF (HR upstream open reading frame): moderate (autosomal dominant, G2P) PMID:19122663 PMID:20659777

Disease: hypotrichosis 4
Identifier: MONDO:0100522
